microRNA set: Highly expressed in Myotube
Species: Rattus norvegicus
Database: miEAA, Cellular miRNAome Highly expressed mature

microRNAs (7):
- rno-let-7b-5p
- rno-let-7c-5p
- rno-let-7f-5p
- rno-miR-1b
- rno-miR-206-3p
- rno-miR-21-5p
- rno-miR-22-3p
